# negative regulation of smoothened signaling pathway

Organism: Gallus gallus
Source: Gene Ontology annotations
Aspect: biological process
Evidence codes: IBA biological aspect of ancestor; IEA electronic annotation

Any process that stops, prevents, or reduces the frequency, rate or extent of smoothened signaling.

Genes annotated directly (2):
- PTCH1 (patched 1): involved in, IBA; IEA
- PTCH2 (patched 2): involved in, IBA; IEA

Genes annotated directly: involved in, IEA (10):
- SUFU (SUFU negative regulator of hedgehog signaling)
- HERC4 (HECT and RLD domain containing E3 ubiquitin protein ligase 4)
- KCTD21 (potassium channel tetramerization domain containing 21)
- NCOA2 (nuclear receptor coactivator 2)
- RAB23 (RAB23, member RAS oncogene family)
- GLI3 (GLI family zinc finger 3)
- RACK1 (receptor for activated C kinase 1)
- GPR161 (G protein-coupled receptor 161)
- GLIS2 (GLIS family zinc finger 2)
- A0A8V0ZG70

Identifier: GO:0045879
Synonyms: down regulation of smoothened signaling pathway; down-regulation of smoothened signaling pathway; downregulation of smoothened signaling pathway; negative regulation of hedgehog signaling pathway; negative regulation of hh signaling pathway; negative regulation of smoothened signalling pathway
Parent terms: is a regulation of smoothened signaling pathway; is a negative regulation of signal transduction
Regulates: negatively regulates smoothened signaling pathway
